# ELF1 (E74 like ETS transcription factor 1)

Organism: Homo sapiens
Source: ChEA3 tissue library, liver
Content: genes co-expressed with the factor in samples of this tissue

Co-expressed genes (300):
MBNL1, YPEL5, IRAG2, CDC42SE2, WIPF1, SHOC2, SEPTIN7, PIK3CG, PIP4K2A, RAB27B, STXBP3, PCNP, STON2, MED12L, PCMTD1, EVI2A, DCK, TMEM71, RAP2B, P2RY10, MOB1A, LANCL3, MAPRE2, FYB1, PDCD10,
CELF2, TRAPPC2, RAP1B, PELI2, ARL6IP5, MAX, TBPL1, DCLRE1A, TMEM50A, LGALSL, ITM2A, ARHGDIB, RGS18, P2RY12, SH3BGRL, KCNA3, CEP44, AKAP19, PRKCB, DNM3, SLC8A3, PSTPIP2, CD226, NT5C3A, SCLT1,
CNST, ABI1, CRBN, LAT, CCL5, GRAP2, DAPP1, PCYT1B, PLEKHA8P1, TM6SF1, BIN2, TTC33, ANKDD1B, ARHGAP18, PRKAR2B, BANK1, SLA2, ZNF438, SLFN14, NCOA4, ENKUR, PRR29, PRKCQ, GMFG, STX7,
NT5C3AP1, RGS10, TLK1, ATL1, KIF2A, MLH3, CAVIN2, STAU2, E2F6P4, TUBB1, DDX11L1, DYTN, MMD, FAM81B, ARHGAP6, LIMS1, SKAP2, POC1B, RD3L, ME2, CATSPER1, CDKN2AIP, SRSF6, TMEM40, SNAP23,
PRIMPOL, LGALS12, GNG11, PPBPP2, HACD4, ACRBP, PDE6H, GP1BA, MTURN, EFHC2, FERMT3, BEND2, SAXO6, FLI1, SCFD2, WHAMMP2, KLHL6, PTP4A2P2, ZMYM5, PIP4P2, ARL15, GP9, TRAPPC3L, H2AC6, RCHY1,
KCTD20, ASS1P1, GFI1B, RGS6, GUCY1B1, NRGN, MORC1, RABGAP1L, MAP3K7CL, PTCRA, TLR5, LEPROT, GPR55, GP6, PXT1, AL356053.1, LMOD3, SLC18A2, TPT1P4, NAT8B, P2RX1, H3C10, RAB37, PF4, SMIM5,
INKA1, C6orf62, LY6G5C, EGF, FRMD3, NEXN, ZNF271P, B2M, GPR18, RSU1, RP11-628J14.1, VN1R110P, HMGB1, RP11-1180F24.1, AC007906.1, RP11-142C4.5, GLYATL2, MPIG6B, RNF6, BTK, EAF2, STK17B, SRSF8, RARRES2P4, IPCEF1,
AP000705.8, SLMAP, RP3-370M22.8, GNG8, CMTM5, GPSM3, TNNC2, CCDC175, UIMC1, ARMC3, BNIP2, RPL23AP37, CMAHP, PCP2, AP1S2, ACCSL, MARCKSL1P2, ANKRD55, DDX11L16, PLEK, RP11-550F7.1, SVIP, CTD-3214H19.16, GLYATL1P1, SH3BGRL2,
RP11-142C4.4, DOK2, SSX2IP, CXCR2P1, SEMA4D, ALOX12, SUSD1, ARHGEF9, SPX, ZNF185, TUBA8, GP5, PVALB, ELOVL7, RP11-420K14.3, INKA2, PRUNE1, C12orf76, BPIFB3, TRBV7-5, DNAH12, CPNE5, SH3TC2, RNF212B, MPP1,
PIK3CB, RUFY1, CCT6A2P, STMP1, CASP3, RP11-294C11.5, MCEMP1, PLCH1, KIAA1586, TRBV5-4, AGBL5, CD28, CMTM1, CLK3P2, LY6G6F, F13A1, HEATR9, RPA1, MFSD1, CARD16, PCDHGA10, CABP5, MIER1, RP11-578F21.9, SELP,
ARMC8, TREML1, TREML3P, MCTP1, ZNF365, GLYATL1P2, TRBV7-2, KIF28P, RRM2P3, PTGS1, METTL21EP, TMEM140, AL078584.1, CD40LG, BARD1, WHAMMP3, SNN, CFAP161, CMTM2, PADI4, PTPN18, RNF11, C18orf54, AC093616.4, DDX11L9,
DADB-110M10.7, XXBAC-BPG32J3.19, PTPN12, TRPC2, NIFKP3, MPL, MEIS1, CKLF-CMTM1, RP11-179A10.2, H2BC21, TNFAIP8, ARMCX6, RIOK3, DNAAF11, OST4, SCGB1C2, MLLT3, SPANXN4, TP53TG3D, JAK2, RP11-420K14.2, PCGF5, MARCHF2, GSTM5, STK26
